Organism: Dictyostelium discoideum
Source: Gene Ontology annotations
Aspect: molecular function
Evidence codes: IEA electronic annotation

Genes annotated directly (1):
- iunH (N-D-ribosylpurine ribohydrolase): enables, IEA

Further genes annotated to more specific terms (1):
- DDB_G0291478 (hypothetical protein)

GO term: ribosylpyrimidine nucleosidase activity
Catalysis of the reaction: an N-D-ribosylpyrimidine + H2O = D-ribose + a pyrimidine.
Identifier: GO:0050263
Parent terms: is a hydrolase activity, hydrolyzing N-glycosyl compounds
Child terms with annotated genes: uridine nucleosidase activity (2)
